GO term: positive regulation of tumor necrosis factor production
Species: Rattus norvegicus
Database: Gene Ontology annotations
Description: Any process that activates or increases the frequency, rate or extent of tumor necrosis factor production.
Identifier: GO:0032760
Synonyms: positive regulation of TNF production; positive regulation of TNF-alpha production; positive regulation of tumor necrosis factor-alpha production; up regulation of tumor necrosis factor production; up-regulation of tumor necrosis factor production; upregulation of tumor necrosis factor production
Parent terms: is a regulation of tumor necrosis factor production; is a positive regulation of tumor necrosis factor superfamily cytokine production
Regulates: positively regulates tumor necrosis factor production
Aspect: biological process
Evidence codes: IBA biological aspect of ancestor; IDA direct assay; IEA electronic annotation; IMP mutant phenotype; ISO sequence orthology; ISS sequence or structural similarity

Genes annotated directly (38):
- Abcc8 (ATP binding cassette subfamily C member 8): involved in, IMP PMID:18854840
- Akap12 (A-kinase anchoring protein 12): involved in, IMP PMID:17873284; IMP PMID:19937403
- Arhgef2 (Rho/Rac guanine nucleotide exchange factor 2): involved in, ISS; ISO
- Btk (Bruton tyrosine kinase): involved in, IMP PMID:28352114
- Camp (cathelicidin antimicrobial peptide): involved in, IDA PMID:24990383
- Ccl2 (C-C motif chemokine ligand 2): involved in, IMP PMID:24826069
- Ccl4 (C-C motif chemokine ligand 4): involved in, IMP PMID:10679105
- Ccn1 (cellular communication network factor 1): involved in, IMP PMID:27653023
- Ccr2 (C-C motif chemokine receptor 2): involved in, IMP PMID:24826069; ISS; ISO
- Ccr5 (C-C motif chemokine receptor 5): involved in, IMP PMID:16790532
- Cd14 (CD14 molecule): acts upstream of or within, ISO | involved in, ISS; IEA; ISO
- Clu (clusterin): involved in, ISS; ISO
- Csf1r (colony stimulating factor 1 receptor): involved in, IMP PMID:18434589
- Cybb (cytochrome b-245 beta chain): involved in, IMP PMID:19318376
- Cyp2j4 (cytochrome P450, family 2, subfamily j, polypeptide 4): involved in, IMP PMID:25840911; IMP PMID:29656108
- Fcgr1a (Fc gamma receptor 1A): involved in, IBA
- Fcgr2b (Fc gamma receptor 2B): involved in, IBA
- Hdac1 (histone deacetylase 1): involved in, IMP PMID:22772764
- Hdac2 (histone deacetylase 2): involved in, IMP PMID:22772764
- Hmgb1 (high mobility group box 1): involved in, IDA PMID:10952726; IMP PMID:22514737; IEA; ISO
- Hspd1 (heat shock protein family D (Hsp60) member 1): involved in, IMP PMID:23447644
- Il18 (interleukin 18): involved in, IMP PMID:17623049
- Il1a (interleukin 1 alpha): acts upstream of, IMP (occurs in colon) PMID:31172560
- Il33 (interleukin 33): acts upstream of, ISO | acts upstream of or within, ISO
- Jak2 (Janus kinase 2): acts upstream of, ISO | involved in, ISO
- Lbp (lipopolysaccharide binding protein): acts upstream of or within, ISO | involved in, ISS; ISO
- Lrrk2 (leucine-rich repeat kinase 2): involved in, IMP PMID:22302802
- Mavs (mitochondrial antiviral signaling protein): involved in, ISS; ISO
- Mir23a (microRNA 23a): involved in, IMP PMID:33403590
- Mir27b (microRNA 27b): acts upstream of, ISO
- Mmp8 (matrix metallopeptidase 8): involved in, IMP (occurs in microglial cell; part of positive regulation of neuroinflammatory response) PMID:25049354; ISO
- Nod1 (nucleotide-binding oligomerization domain containing 1): acts upstream of or within, ISO | involved in, IMP PMID:22450316
- Nrdc (nardilysin convertase): acts upstream of, ISO
- Nucleolin (nucleolin multifunctional protein): involved in, IMP PMID:21309751
- Ptafr (platelet-activating factor receptor): involved in, IMP PMID:2545780
- Pten (phosphatase and tensin homolog): involved in, IMP PMID:30783439
- Ripk2 (receptor-interacting serine-threonine kinase 2): acts upstream of or within, ISO | involved in, IEA; ISO
- Tnfrsf1a (TNF receptor superfamily member 1A): involved in, IMP PMID:20967881

Genes annotated directly: involved in, IEA (9):
AABR07035218.1, Hmgb1l1, Hmgb1l2, Hmgb1l3, Hmgb1l5, LOC108350839, LOC134478941, LOC134483981, LOC134485624

Genes annotated directly: involved in, ISO (41):
Adam10, Adam17, Ager, Arid5a, C1qtnf4, Ccl19, Cd84, Ddt, Fcgr3a, Fzd5, Havcr2, Hspb1, Ifng, Ifngr1, Il6, Lgals5, Lilra5, Lpl, Ly96, Mif, Mir144, Mir206, Oas1a, Oas2, Oas3,
Orm1, Pf4, Plcg2, Ptpn11, Ptprc, Ptprj, RT1-A2, Selenok, Setd4, Sphk2, Syk, Tnfrsf8, Twist1, Tyrobp, Wnt5a, Zbtb20

Genes annotated directly: acts upstream of or within, ISO (18):
- Card9 (caspase recruitment domain family, member 9)
- Cd36 (CD36 molecule)
- Cd36l1 (CD36 molecule like 1)
- Clec4m (C-type lectin domain family 4 member M)
- Fcer1g (Fc epsilon receptor Ig)
- Fcgr2a (Fc gamma receptor 2A)
- Il17a (interleukin 17A)
- LOC134481532 (low affinity immunoglobulin gamma Fc region receptor III)
- LOC134486712 (platelet glycoprotein 4-like)
- Lrrfip2 (LRR binding FLII interacting protein 2)
- Mapkapk2 (MAPK activated protein kinase 2)
- Myd88 (MYD88, innate immune signal transduction adaptor)
- Nfatc4 (nuclear factor of activated T-cells 4)
- Pik3r1 (phosphoinositide-3-kinase regulatory subunit 1)
- Sash3 (SAM and SH3 domain containing 3)
- Spn (sialophorin)
- Spon2 (spondin 2)
- Ticam1 (TIR domain containing adaptor molecule 1)

Genes annotated directly: acts upstream of or within, ISO | involved in, ISO (6):
- Tlr2 (toll-like receptor 2)
- Nod2 (nucleotide-binding oligomerization domain containing 2)
- Clec7a (C-type lectin domain containing 7A)
- Tlr3 (toll-like receptor 3)
- Tlr4 (toll-like receptor 4)
- Tirap (TIR domain containing adaptor protein)

Genes annotated directly: involved in, IEA; ISO (19):
Isl1, Cyba, Tlr1, Cd2, Ripk1, Il12b, Dhx9, Thbs1, App, Ifih1, Ephb2, Fadd, Rig1, Stat3, Psen1, Tlr9, Pycard, Il23a, Tgfb1

Genes annotated directly: involved in, ISS; IEA; ISO (4):
Arfgef2, Ccl3, Frmd8, Lep
